# membrane-bounded organelle

Organism: Homo sapiens
Source: Harmonizome dataset COMPARTMENTS Text-mining Protein Localization Evidence Scores
Set type: cellular component
Association: protein-cellular component associations from automated text-mining of biomedical literature
Measurement: association by text-mining

Organized structure of distinctive morphology and function, bounded by a single or double lipid bilayer membrane. Includes the nucleus, mitochondria, plastids, vacuoles, and vesicles. Excludes the plasma membrane. (Gene Ontology, GO_0043227)

Genes (1649):
DNAH8, TP53, CASP3, FOS, BAX, INS, ESR1, JUN, AKT1, PPARG, TNF, SOD2, ACP3, CAT, PPARA, NFKBIA, DECR1, CD4, POMC, AR, GUSB, CCND1, PARP1, BCL2L1, ALB,
CASP9, CTSD, NR3C1, PGR, PCNA, STAT3, CASP8, HSPA4, PTGS2, NPY, ANXA5, CREB1, IL1B, CTSB, GLB1, MGAM, IL6, TH, CTSS, LEP, ERBB2, HMOX1, ALPP, CRH, ALPL,
ALPG, SST, TGFB1, DNTT, EGFR, AIFM1, PLN, CALM2, CALM3, CALM1, RELA, RYR1, REL, GNRH1, EIF2AK3, TF, TLR4, STAT1, HNF4A, MAPK8, GPX1, IGF1, CALR, NPS, DDIT3,
GPX4, XBP1, VDR, XPO1, TXN, CDKN1A, MTOR, BECN1, GPX5, GSTA2, TAC1, AHR, GSTA4, GSTA1, LAMP1, GSTA3, CDKN2A, HLA-B, CANX, GCG, NR1H4, HRAS, ESR2, SRC, SYP,
CSN1S1, ATM, H3-3B, H3-3A, HIF1A, ICAM1, H3-7, MDM2, MPO, PRL, NFAT5, HSP90AA1, CS, BIRC5, PRKN, NOTCH1, ERN1, NFE2L2, CHAT, BCL2, NGF, MDH1, TFRC, GOT2, MDH2,
ATP4A, ATP12A, HDAC9, FTH1, FTL, SIRT1, ATF6, NR1I2, HK1, SMAD2, GAPDH, NR1I3, HMGB1, KRAS, GBA1, CDK2, LYZ, CDH1, BRCA1, CCL2, CTSL, RARS1, DIABLO, TYR, CALCA,
UCP2, HNF1A, CYP1A1, TNFSF10, ATF4, PTEN, CCK, XIAP, IFNA1, CD34, FOXO1, MMP9, UCP1, CASQ2, LMNA, H2AX, CASQ1, HSP90B1, TFAM, JAK2, SMUG1, FASLG, CXCL8, CHGA, ATP11A,
TOP1, ACHE, CYP2B6, CCNB1, ATP2A2, P4HB, EGR1, IL2, TRH, SMAD4, SREBF1, TSPO, ATG5, CDK1, NR5A1, RNASEH2A, M6PR, IRF3, BDNF, GOT1, SMAD3, LGALS4, NOS3, TNFRSF11B, KEAP1,
FOXM1, TLR2, CD79A, MAPK3, DBH, BCS1L, GAL, TG, BCL2L11, TLR9, VEGFA, SP1, PPARD, RB1, AGRP, CDK4, HNRNPC, RYR2, CALB1, LAMP2, GAA, CARD17P, NSF, PTH, GSR,
EEA1, NTS, TAT, MYD88, MYC, UCP3, PORCN, PLA2G1B, FGF2, MKI67, CREBBP, HDAC1, VCAM1, HSPD1, STAR, MATK, NUCLEOLIN, NOS2, PKM, NT5E, PDYN, MAPT, RAD51, FASN, RXRA,
INSR, LTF, GHRL, IDH2, PVALB, ACE, FN1, RHO, ELANE, HNRNPDL, HSPA8, NPPA, HCRT, PPIG, GAD2, TLR3, CSF2, EIF2S1, GSK3B, NFATC1, NPC1, HTT, PML, STIM1, PRKDC,
MLH1, VIM, PKLR, LEPR, NPM1, HSPA5, CFTR, ACO2, REN, LDLR, KLK3, APAF1, G6PC1, MAP2, CD68, APOE, ATG7, IGF2R, G6PD, CDKN1B, RBFOX3, NCOA1, HSF1, MSH2, FURIN,
NFIX, RELB, ZHX2, CYP2E1, ENO2, AVP, NFIC, TNFRSF1A, PENK, MRE11, MAP4, ACTG1, CDK9, MAPK14, FBP1, OGDH, SRSF2, ACTB, GHRH, FGF1, PTPA, CD63, POLG, DHFR, FDX1,
IRF1, GLUL, ENDOG, SQSTM1, CDC20, NRAS, H4C13, H4C16, TLR7, H4C14, NR0B2, H4C3, H4C2, H4C1, H4C5, H4C4, H4C12, H4C11, H4C9, H4C8, H4C15, H4C6, CALB2, VWF, DNM1L,
PPIF, RARA, SYN1, GLA, GCK, TERT, CARTPT, CTNNB1, FBLL1, ACR, MSH6, BRCA2, BIRC3, PRF1, MMP2, MFN2, RIGI, PRNP, ARSA, YY1, CYB5A, GAST, MAOB, IKBKB, SMARCA4,
CCR5, MAP1LC3B, NFIA, SHH, CYP3A4, AGXT, EMD, H2AC18, H2AC19, H2AC20, THRA, ARF1, NCOR1, HEXA, SMPD1, CAV1, AFP, CD40, UCN, NFKBIB, SREBF2, CBS, MAOA, NANOG, GOLPH3,
SRF, FXN, CRAT, MYB, RAD50, KNG1, HBE1, IRS1, MYOD1, SELE, HSD3B1, BIRC2, ITPR1, CHEK1, GFAP, PYGM, RBPJ, RUNX2, APP, PYGL, PYGB, STAT6, SYT1, ERVW-1, FOXP2,
NFIB, CTSK, PPARGC1A, CD44, XRCC6, SCARB1, CRYZ, LAP3, NKX2-1, CDX2, IDUA, TSG101, SIRT3, FADD, DAXX, GJA1, WT1, PNMT, HLA-A, FANCD2, ORAI1, ABCA1, SCARB2, GRP, CASP2,
NCAM1, VCP, GLS2, RAC1, LEF1, NF1, RAB3A, DDX19B, RAB27A, RAB1A, GLS, CCNT1, CYP7A1, IL10, ETS1, ABCB1, PSEN1, OPRM1, ACOX1, RAC3, CASP7, UGT1A1, NR0B1, PRDX5, ARSH,
ITGA2, CD36, TRAF6, CD86, SNRNP70, ESRRA, MARCHF7, NR5A2, CTSC, ANK1, SOCS3, ITPR3, SLC18A2, CXCL10, IGF2, HLA-C, SMARCA2, HNRNPA1, SP100, MARS1, VDAC1, GLI1, ATP2A1, MB, JUND,
SRSF1, LGALS3, NR3C2, TBP, RAG1, TGOLN2, NDUFA1, GCLC, EZH2, CTSA, POR, DNMT3B, IL1A, APOB, SCG2, ITGAM, OGT, OTC, HNF1B, ODC1, VIP, F8, PTPN11, GATA4, STAT2,
FOSB, HBA2, IRF7, BNIP3, COX4I1, HDAC3, DNMT1, SCD, NPC2, NQO1, TXNRD2, MT-ATP8, ATP5PO, PABPN1, HTR1A, ATF3, SLC17A6, BCL6, KAT2B, WNT3A, SELP, ADCY2, COPS5, SLC25A17, HBA1,
STAT5B, APOBEC3G, CHGB, BGLAP, PGRMC1, STAT5A, CYP1A2, GZMB, MCM7, SMAD7, VPS4A, DAO, EDN1, PC, ELAVL1, TUBA1A, HK2, PPY, RNASE1, YBX1, PDGFB, SOX2, BANF1, TAPBP, IL4,
CDC42, HMGCR, BCHE, ATIC, AXIN1, F2, KLF10, PKD1, HEXB, HTRA2, FOXP3, MYEF2, LMNB1, SLC17A7, MNX1, PIK3C3, HDAC2, PLEK, CEBPB, POLI, UNG, PFKM, GGT1, CNR1, COIL,
PHB1, RET, ARF6, SCP2, UBE2H, PPT1, PKD2, CDSN, SKP2, TARDBP, NR4A1, CLOCK, DICER1, NCOA2, KRT7, H2BC1, CBL, H2BC7, H2BC4, H2BC26, H2BC18, H2BC5, H2BC9, CACNA1S, MITF,
CA2, BCL10, LMAN1, SERPINB1, KLF4, CRHR1, CDC25C, MRC1, CTSG, EEF1A1, THRB, SMN2, IL3, OGG1, ATG12, MCM2, NR1H3, CEBPD, BAG1, SNRPA, MECOM, BMI1, SLC2A1, RPS6KB1, JAK1,
CD38, MIB1, PCK2, CYP1B1, ULK1, RPS16, GNPAT, VAPA, DNAJB1, PDLIM7, BCR, PCK1, SEC61A1, IGF1R, LPL, PTCH1, NDUFAB1, NR4A2, TRDN, SLC8A1, LCK, HGS, AKR1B1, NFE2, PSAP,
RNASE3, ADA, B2M, CAST, MAVS, GTF2B, FUS, MFN1, KAT5, IFNB1, CORT, CD40LG, NRF1, NR2F2, IDS, MYOG, CTSH, MUC5B, ANXA2, RAN, CD19, PTHLH, NPR1, MBP, TOMM20,
FOXO3, SLC35A2, DROSHA, CD80, PPA1, KDELR1, QDPR, DNASE1, CLN3, NES, GADD45A, UGT1A9, SMO, PYY, LBR, BACE1, PTGS1, CCND3, ATP7A, PTPRD, MLANA, PTPN12, AGT, MMUT, CTRL,
ALOX5, CMA1, CCL3, ACP2, PI3, U2AF2, ADCYAP1, SPP1, RAB1B, MEA1, UGT1A10, SDF4, UGT1A4, SLC18A3, FOSL1, UGT1A5, SRY, MX1, CPE, UGT1A7, CASP4, PRTN3, NOX4, HPRT1, ATP6V0A1,
SKP1, CAMK2G, MET, GRB2, AGA, SERPINE1, IMMT, VAMP2, NEDD4, PLAU, UGT1A8, MC4R, FUT4, FKBP1A, HDAC4, PRC1, IDH1, NUP153, BCL3, EEF1A1P6, ARF3, ENGASE, ATR, PMEL, PLK1,
LOX, HYOU1, CASP6, PTBP1, TTR, OPA1, PLG, FECH, RIPK1, SNAP23, AGER, AICDA, NGFR, SYVN1, TPH1, EPS15, PER2, SAR1A, TYRP1, RAB8A, CDC6, DNM2, TWNK, LRP2, SOX9,
WRN, GDNF, NUMA1, UGT1A3, SLC17A5, ALK, GPER1, HMGA1, CP, AXIN2, HAO2, FANCA, BMP2, NXF1, MCOLN1, TFAP2A, HAO1, MACROH2A1, LAMA3, CRABP2, ESRRG, DCTN1, MBTPS1, HLA-DMA, TCF3,
GFER, PTPN3, SMARCB1, STX1A, TRIM21, KRT20, H2AB2, MACROH2A2, STK11, TOMM40, H2AC11, RAG2, H2AZ2, GAD1, PRKD1, H2AB1, HVCN1, ABCD1, H2AC12, TAP1, VHL, FOXA2, MMP1, CABIN1, HEXD,
CDK7, ARNT, ERCC1, H2AJ, ACAA1, SERPINE2, H2AC17, H2AC14, H2AC7, PAX2, RAP2B, TYMP, ANXA7, DNAH9, BBOX1, HDC, H2AC8, H2AC4, XPA, MUC1, MAPK9, GUCY2C, DKK1, MGAT5, VAMP3,
GATA3, MYO5A, UBE2S, HDAC5, CRP, CXCL1, CD5, E2F4, RARB, PTPN1, NAGLU, IAPP, PPP1R15A, ZP3, TPP1, ZKSCAN7, CDK6, EWSR1, SUMO2, TACR1, CCND2, FGFR1, PGK1, CSNK2A1, SYK,
TOP3A, CAMK2B, SPG7, CDH2, KISS1, SELENOS, PEX14, GSTP1, CPT1A, B3GAT1, YME1L1, RAD52, RAB5A, GPI, CST3, HSPA1A, LGALS1, GJB2, SIRT2, PAX8, CCL5, ATXN3, AMD1, USF1, ARRB1,
PLAT, TYRO3, TERF1, SMN1, HSD17B4, APOA1, IRAK1, NDUFA5, PPIA, MGAT4C, IL2RA, MLXIPL, MAF, NFATC3, UGT1A6, CXCL12, GSTM2, KPNA2, THRSP, HSPA9, SUMO3, NUP98, DBI, OXTR, WNT1,
PAX6, LDHA, ATP2C1, TICAM2, AMPH, HNRNPK, TYK2, DNM1, CSN2, PTTG1, RUNX1, ATP2A3, IRS2, NUTF2, NFKB1, BMP4, STX6, CREM, NRIP1, PMS2, MED1, ZBTB16, FES, SV2A, DMD,
MMP7, TYMS, HDAC6, MALT1, RAB11A, GP2, NFYA, RAC2, FLT1, CUL1, DCT, CHRNA4, MEN1, PIK3C2A, YAP1, MAPK1, DDC, GHR, MAP3K5, EMP2, CA4, GATA2, AP2M1, ATXN1, MMP10,
PF4, GNE, ARSB, PSMC6, LPA, ERBB4, MMP3, LRRK2, MEF2C, SERPINA4, GLI2, CLEC10A, DRD2, ATG16L1, RAF1, TIMM23, TXN2, JAG2, GHSR, XPC, GMNN, EHHADH, TNFRSF1B, PPBP, TLR8,
NDC1, F3, SDHB, RANBP2, FGFR2, CCN2, KHDRBS1, UBE2K, POU5F1, AMFR, ETV4, CLEC3A, ZNF135, TRAF3, AP1M2, NPTX2, NR2C2, TFE3, ADSS2, ABCG2, ANXA1, MUC2, RAE1, DYRK1A, SFTPB,
CTCF, CLEC2B, TFEB, LIG3, NR4A3, PRMT1, IFI30, MTTP, AGTR1, LIG4, SGSH, DNMT3A, HLA-DRB1, SLC11A2, CHCHD4, NLRP3, MTA1, CSTB, USF2, MBNL1, UBTF, SIRT5, APC, HEXIM1, PROM1,
SIRT4, MECP2, CDT1, NME2, BBC3, HSD11B2, FEN1, PRKAR1A, HMGA2, CPB1, SLC2A2, PARG, NR6A1, PAPSS1, FKBP4, PAX5, PSEN2, ABCC3, DMPK, DPAGT1, UQCRFS1, CGB8, DDB1, KIF3A, PSIP1,
SEC13, MAN1B1, FABP4, CDC45, BDP1, DPP4, CGB3, GRIA1, CYP11B2, MYCN, GLI3, IGHV3-30, ADRB2, ERBB3, SERPINA1, APBB1, SHMT1, SAG, TIA1, ACKR1, ERAP1, ABCB11, ISG20, CR1, TJP1,
ESRRB, FYN, DGUOK, DNAJC5, NUP214, OXT, KISS1R, HADH, CYTH1, NAPA, PTMS, FANCC, ANG, PINK1, ERP29, GALP, ID1, SP6, TPI1, CGB5, CGB7, TBK1, NEDD4L, CD1D, IL17A,
DERL1, WFS1, SLC6A4, EDA, TMBIM6, CNTF, ANPEP, OAT, CYP26A1, ATF2, SFTPC, CLU, KRT5, NR2E3, ALDH2, SARS1, SERPINB6, ILF3, TIMP1, AMACR, RBP2, GH1, GALC, LIG1, PRDX3,
NRL, DDX47, SIL1, NFATC2, ASXL1, NPB, SUMO1, ZMPSTE24, RYR3, MOGS, UGCG, TRPV1, NNT, AKT2, PPP1CA, H6PD, GSTM1, NEUROD1, SIRT6, RCC1, ARRB2, CYP27B1, CRYAB, CYLD, CDK5,
LCT, LYN, NONO, FOXJ1, FDXR, DNAH5, DCX, IMPDH1, LATS1, LIPE, ASPH, NTF3, THY1, TGFBR1, BST2, ZEB1, CD69, TAF8, HPGDS, ABCG1, C5AR1, TGM2, CA9, CDC25A, BCAP31,
RANBP1, MCM8, VPS35, DLL1, IARS1, ACLY, ID2, CFD, CYP19A1, NFKB2, XRCC1, CHIT1, HEATR6, ETS2, PRM1, DHODH, SCAP, B3GAT2, CHMP4A, CAMP, VDAC2, PAM, BTK, MRTFA, BRD4,
PTGDS, PRLR, MYOCD, HSD17B1P1, AQP2, LY96, CDA, NOD2, CDC27, RFC2, HNRNPU, HNRNPA2B1, IFT88, GPBAR1, USH2A, DGCR8, LHB, CXCR4, CTNS, CDC14A, GRN, KDR, SATB1, ABL1, VAMP8,
TIMELESS, GLDC, OSBP, INSIG1, SLC32A1, RBP1, HSD17B6, TNFSF13B, RPS6, CYP2C9, SLK, ALAS1, FCGRT, FBXO32, TNFAIP3, SGK1, PIAS1, STXBP1, HADHA, ADM, DPP7, GALNS, RPA2, SNX1, FOXA1,
TOPBP1, SURF1, RAB2A, RGN, LPO, EIF4E, TRIM37, IGFBP3, COASY, PYCR1, MAN2B1, DNASE2, LMNB2, RING1, CYP2D6, CRX, COX5A, TRPC1, NOTCH4, LGMN, SYCP3, MAP2K4, TNFRSF10B, ASAH1, TOP2B,
MIF, NFATC4, PLIN2, CSPG5, ERCC2, POU5F1B, FBXO17, AIRE, SLC5A5, GM2A, PLA2G4A, ACE2, E2F1, TXNIP, SHBG, MMP13, FOXO4, AREG, PPP2CA, ATP5IF1, MC1R, TGFBR2, RPS3, MYH6, TNS1,
YKT6, TCIRG1, ATG3, KRT8, PNOC, GGT2P, PRDX1, TKT, WEE1, TSHB, SORT1, CYP2D7, ATP7B, COA8, IVL, LRP5, SDHD, TPR, STX4, SCG5, IRF6, RPE65, MSH3, SIRT7, ISG15,
RPS6KA5, SLBP, GSAP, PIWIL1, CSF1R, RAB3D, PRDX6, CDKN1C, CRYAA, MDC1, NOTCH2, EIF4EBP1, DYNC1H1, LDHB, CCL13, STIM2, ADAR, GATA6, SNAP91, RFX1, PLCG1, CISH, RPH3A, PCLAF, CKM,
SUZ12, PRODH, HPR, CPSF1, WNT5A, PDX1, CTSE, RNASEL, GABBR1, ATXN7, TRAC, HSPA1B, SDHC, TLR1, TAFAZZIN, HPS1, IRF9, GZMA, HSD11B1, CD83, RBP3, MCAT, RORA, NAGA, AGO2,
NR1D1, PNP, DTNA, CLPP, RABEP1, PDPN, RANGAP1, ENTPD5, PRPF19, DUOX2, CST4, UBE3A, FBXW7, NOTCH2NLA, IVD, RALA, RGPD3, RPL32, LALBA, GABARAP, GRIN2B, CHMP4B, MTR, CCNA2, PKD1P6,
PEX2, CRYGS, SEL1L, CD209, GPR162, NDUFB11, CD276, MSTN, SMPD2, HMX1, RETN, DHX9, TGFB2, PHB2, NF2, NR1H2, ME1, B4GALT6, SRI, CERT1, EPHX1, PEX1, IRF2, HAS1, HDGF,
DVL1, EZR, KLHL27, KRT18, DLD, RTN4, GZMM, APOC3, SAMHD1, PIN1, SEC24B, SYN3, SH3GL2, CSH2, PCSK9, RHOB, CD81, ACAT1, SLC6A7, VAV1, BARD1, FST, PEX6, NCOA3, GADD45B,
MAP2K1, CDK8, THBD, SYNE1, EPHX2, POLR2A, NR2F1, MLPH, FKBP2, CTBP1, EPX, PELP1, KMT2A, ACACA, FZD1, LARS1, CD7, FUT3, PER1, PIGR, STX5, BAD, NTSR1, FKBP5, ZP2,
FLT3, PEX19, IDE, SULT2A1, SH2D3A, VCL, EXOC3, GCLM, SI, RRM1, PDIA3, NAMPT, SUPT5H, HBEGF, ADK, CCKAR, MME, RBX1, PRMT5, BCKDHB, CDC25B, TPO, COL1A2, PRDX4, RLN3,
ERCC5, GLRX, DNAH14, DNAH12, CD33, CYP21A2, TRADD, HBG2, TIMM44, IPO7, SPO11, FBXO5, ITGA2B, PGF, CTLA4, RARG, NOG, ANXA4, RPGR, CIITA, CUX1, CCL20, THPO, RFC1, APPL1,
KPNA1, GYPE, CYP11B1, PPP3CA, COMT, ERCC4, DUOX1, CPSF3, NME4, CD46, MGP, ISL1, HSPE1, SLC26A4, MEF2A, VGF, PPIB, LCN2, EPOR, CAPN2, GYPC, IFNA2, SCGB1A1, STAB2, ACSS2,
TXNRD1, JAK3, F2RL1, TRIM24, TINF2, SLC10A1, SKAP2, NOX1, CEP290, PTGES, MTERF1, EXO1, CAMK4, OS9, PBX1, ETFA, JAG1, SIN3A, CA1, NFYB, CXCL2, SYT2, CARM1, HAMP, CES1,
AURKB, FGFR3, UGGT1, NSMF, FRY, PABPC1, OPTN, RRM2, TRAF2, CUL3, RACK1, CSH1, ABCD3, GSN, SLN, TNPO1, GTF2I, CPT2, SP7, SERPINH1, NCOA6, OCRL, ABCA3, CD9
